microRNA set: peptide-O-fucosyltransferase activity (GO:0046922)
Species: Homo sapiens
Database: miEAA, GO Annotations indirect mature

microRNAs (159):
hsa-miR-100-3p, hsa-miR-106b-5p, hsa-miR-1178-5p, hsa-miR-1184, hsa-miR-122-5p, hsa-miR-1237-3p, hsa-miR-124-3p, hsa-miR-1248, hsa-miR-1250-3p, hsa-miR-1253, hsa-miR-1255a, hsa-miR-1255b-5p, hsa-miR-126-5p, hsa-miR-1266-5p, hsa-miR-1285-3p, hsa-miR-129-5p, hsa-miR-1306-5p, hsa-miR-1321, hsa-miR-143-5p, hsa-miR-148a-3p, hsa-miR-150-5p, hsa-miR-153-5p, hsa-miR-16-5p, hsa-miR-17-5p, hsa-miR-1827,
hsa-miR-186-3p, hsa-miR-1908-5p, hsa-miR-1915-3p, hsa-miR-196a-3p, hsa-miR-1976, hsa-miR-20a-5p, hsa-miR-20b-5p, hsa-miR-2276-5p, hsa-miR-2277-3p, hsa-miR-2467-5p, hsa-miR-26b-5p, hsa-miR-298, hsa-miR-3121-3p, hsa-miR-3141, hsa-miR-3157-5p, hsa-miR-3160-3p, hsa-miR-3180-5p, hsa-miR-3187-5p, hsa-miR-3188, hsa-miR-3191-5p, hsa-miR-326, hsa-miR-330-5p, hsa-miR-335-5p, hsa-miR-340-3p, hsa-miR-3664-3p,
hsa-miR-3672, hsa-miR-3689d, hsa-miR-377-5p, hsa-miR-378j, hsa-miR-3929, hsa-miR-3944-5p, hsa-miR-3975, hsa-miR-4252, hsa-miR-4279, hsa-miR-4290, hsa-miR-4293, hsa-miR-4311, hsa-miR-4418, hsa-miR-4433a-3p, hsa-miR-4477a, hsa-miR-4478, hsa-miR-4487, hsa-miR-4518, hsa-miR-4534, hsa-miR-454-3p, hsa-miR-455-3p, hsa-miR-4649-3p, hsa-miR-4667-3p, hsa-miR-4695-5p, hsa-miR-4722-5p,
hsa-miR-4725-5p, hsa-miR-4726-3p, hsa-miR-4739, hsa-miR-4753-5p, hsa-miR-4756-5p, hsa-miR-4768-3p, hsa-miR-4782-5p, hsa-miR-4793-3p, hsa-miR-4797-5p, hsa-miR-4802-5p, hsa-miR-485-5p, hsa-miR-486-3p, hsa-miR-498-5p, hsa-miR-5003-5p, hsa-miR-502-5p, hsa-miR-508-5p, hsa-miR-509-3-5p, hsa-miR-509-5p, hsa-miR-5090, hsa-miR-510-5p, hsa-miR-512-5p, hsa-miR-5189-5p, hsa-miR-518c-5p, hsa-miR-519d-3p, hsa-miR-521,
hsa-miR-548a-3p, hsa-miR-548ar-3p, hsa-miR-548av-3p, hsa-miR-548az-3p, hsa-miR-548e-3p, hsa-miR-548e-5p, hsa-miR-548f-3p, hsa-miR-558, hsa-miR-5582-3p, hsa-miR-5586-3p, hsa-miR-5706, hsa-miR-580-3p, hsa-miR-590-3p, hsa-miR-6083, hsa-miR-6086, hsa-miR-612, hsa-miR-642a-5p, hsa-miR-6499-3p, hsa-miR-6512-3p, hsa-miR-6516-5p, hsa-miR-663a, hsa-miR-665, hsa-miR-6720-5p, hsa-miR-6744-5p, hsa-miR-6761-3p,
hsa-miR-6764-3p, hsa-miR-6764-5p, hsa-miR-6768-3p, hsa-miR-6770-5p, hsa-miR-6772-3p, hsa-miR-6775-5p, hsa-miR-6777-3p, hsa-miR-6787-5p, hsa-miR-6808-5p, hsa-miR-6824-3p, hsa-miR-6827-3p, hsa-miR-6839-5p, hsa-miR-6840-3p, hsa-miR-6851-5p, hsa-miR-6860, hsa-miR-6864-3p, hsa-miR-6868-3p, hsa-miR-6884-5p, hsa-miR-6885-3p, hsa-miR-6888-5p, hsa-miR-6892-3p, hsa-miR-6893-5p, hsa-miR-7160-5p, hsa-miR-744-5p, hsa-miR-759,
hsa-miR-766-3p, hsa-miR-7703, hsa-miR-8082, hsa-miR-873-3p, hsa-miR-92b-3p, hsa-miR-93-5p, hsa-miR-939-3p, hsa-miR-940, hsa-miR-942-5p
